Organism: Homo sapiens
Source: Harmonizome dataset GO Cellular Component Annotations 2023
Set type: cellular component
Association: gene-cellular component associations from curated gene annotations
Measurement: association by literature curation

Genes (3):
IGHA1, IGHA2, JCHAIN

Gene set: dimeric IgA immunoglobulin complex
A protein complex composed of two monomeric IgA immunoglobulin complexes linked through both direct disulfide bonds and through a disulfide binded monomer of J chain acting as a bridge. Each IgA monomer consists of two identical immunoglobulin heavy chains of an IgA isotype and two identical immunoglobulin light chains, held together by disulfide bonds. Dimeric IgA is sometimes complexed additionally with secretory component, and present in the extracellular space, in mucosal areas or other tissues, or circulating in the blood or lymph. (Gene Ontology, GO_0071750)
Link: http://amigo.geneontology.org/amigo/term/GO:0071750
